# 5-Hydroxytryptamine degredation

Organism: Homo sapiens
Source: PANTHER Pathway, Enrichment Map gene sets

Genes (18):
- ALDH1L1 (aldehyde dehydrogenase 1 family member L1)
- MAOB (monoamine oxidase B)
- ALDH1L2 (aldehyde dehydrogenase 1 family member L2)
- ALDH4A1 (aldehyde dehydrogenase 4 family member A1)
- ALDH8A1 (aldehyde dehydrogenase 8 family member A1)
- MAOA (monoamine oxidase A)
- ALDH9A1 (aldehyde dehydrogenase 9 family member A1)
- ALDH1B1 (aldehyde dehydrogenase 1 family member B1)
- ALDH3A2 (aldehyde dehydrogenase 3 family member A2)
- ALDH3A1 (aldehyde dehydrogenase 3 family member A1)
- IL4I1 (interleukin 4 induced 1)
- ALDH7A1 (aldehyde dehydrogenase 7 family member A1)
- ALDH16A1 (aldehyde dehydrogenase 16 family member A1)
- ALDH1A1 (aldehyde dehydrogenase 1 family member A1)
- ALDH2 (aldehyde dehydrogenase 2 family member)
- ALDH1A3 (aldehyde dehydrogenase 1 family member A3)
- ALDH1A2 (aldehyde dehydrogenase 1 family member A2)
- ALDH3B2 (aldehyde dehydrogenase 3 family member B2)

Identifier: P04372
